CUGGCUG
Homo sapiens, miEAA, miRBase Seed family mature

microRNAs (3):
hsa-miR-3064-5p hsa-miR-3085-3p hsa-miR-6504-5p
